Organism: Mus musculus
Source: Gene Ontology annotations
Aspect: biological process
Evidence codes: IDA direct assay

Genes annotated directly (1):
- Smad7 (SMAD family member 7): involved in, IDA PMID:29503843

GO term: positive regulation of chondrocyte hypertrophy
Any process that activates or increases the frequency, rate or extent of chondrocyte hypertrophy.
Identifier: GO:1903043
Synonyms: up regulation of chondrocyte hypertrophy; up-regulation of chondrocyte hypertrophy; upregulation of chondrocyte hypertrophy
Parent terms: is a positive regulation of cell growth; is a positive regulation of developmental growth; is a positive regulation of chondrocyte development; is a regulation of chondrocyte hypertrophy
Regulates: positively regulates chondrocyte hypertrophy
